Organism: Homo sapiens
Source: Harmonizome dataset KEA Substrates of Kinases
Set type: kinase
Association: substrate-kinase associations from low-throughput or high-throughput phosphoproteomics data
Measurement: association by data aggregation

Genes (7):
- ATM (ATM serine/threonine kinase)
- CDS1 (CDP-diacylglycerol synthase 1)
- CHEK1 (checkpoint kinase 1)
- CHEK2 (checkpoint kinase 2)
- MAPK14 (mitogen-activated protein kinase 14)
- RPS6KA1 (ribosomal protein S6 kinase A1)
- RPS6KA3 (ribosomal protein S6 kinase A3)

Gene set: PPM1D
protein phosphatase, Mg2+/Mn2+ dependent, 1D. The protein encoded by this gene is a member of the PP2C family of Ser/Thr protein phosphatases. PP2C family members are known to be negative regulators of cell stress response pathways. The expression of this gene is induced in a p53-dependent manner in response to various environmental stresses. While being induced by tumor suppressor protein TP53/p53, this phosphatase negatively regulates the activity of p38 MAP kinase, MAPK/p38, through which it reduces the phosphorylation of p53, and in turn suppresses p53-mediated transcription and apoptosis. This phosphatase thus mediates a feedback regulation of p38-p53 signaling that contributes to growth inhibition and the suppression of stress induced apoptosis. This gene is located in a chromosomal region known to be amplified in breast cancer. The amplification of this gene has been detected in both breast cancer cell line and primary breast tumors, which suggests a role of this gene in cancer development. [provided by RefSeq, Jul 2008] (NCBI Entrez Gene Database, 8493)
Link: http://www.ncbi.nlm.nih.gov/gene/8493
